GO term: regulation of odontogenesis
Species: Canis lupus familiaris
Database: Gene Ontology annotations
Description: Any process that modulates the frequency, rate or extent of the formation and development of a tooth or teeth.
Identifier: GO:0042481
Synonyms: regulation of tooth development
Parent terms: is a regulation of animal organ morphogenesis
Regulates: regulates odontogenesis
Child terms with annotated genes: positive regulation of odontogenesis (2)
Aspect: biological process
Evidence codes: IEA electronic annotation

Genes annotated directly (1):
- MSX1 (msh homeobox 1): involved in, IEA

Further genes annotated to more specific terms (1):
CD34
